remethylation pathway of homocysteine metabolism - cobalamin independent, betaine dependent
Homo sapiens, Rat Genome Database Pathway Ontology annotations

The route of homocysteine remethyation to methionine that mainly occurs in the liver and requires betaine as the methyl donor.

Identifier: PW:0000401
Parent terms: part of homocysteine metabolic pathway
Evidence codes: EXP inferred from experiment; TAS traceable author statement

Genes annotated directly (1):
- BHMT (betaine--homocysteine S-methyltransferase): EXP from SMPDB; TAS PMID:20346934; TAS PMID:20814827

Genes annotated directly: EXP from SMPDB (7):
AHCY ALDH7A1 CHDH MAT2A MAT2B MTR PEMT
